Organism: Homo sapiens
Source: DoRothEA, low-confidence levels D and E
Confidence scale: A (highest, curated) to E (lowest, predicted from motifs or co-expression)

Confidence E, positive mode of regulation (439):
AP1AR, PGM3, GMFB, IBA57, UBE2J1, RBM12, TFG, GDAP2, TAF2, HUS1, SEC23IP, UTP15, CDK12, TRMT6, ZC3H15, BAZ1A, ANAPC7, MAPK1IP1L, OTUD4, PDE12, CCNT2, RELCH, SLC33A1, LTV1, HNRNPA2B1,
GAPVD1, ARK2N, WDR75, PRPF38B, ZNF81, TMX3, SCAF4, ZNF587, CANT1, EXOSC3, IRGQ, SRSF6, DDX18, SMAD2, MRPL50, CYB5R3, STK35, GATC, TOR1AIP2, NCBP3, XPO4, FAM133B, RLIG1, LINS1, PRPF40A,
SEC22B, DNAJC2, PPHLN1, ZBTB43, RALGAPB, NFATC2IP, PSMD12, CCNT1, ZNF749, DCLRE1C, CCNJ, NUDT19, ZNF561, AMMECR1L, AKAP13, CNEP1R1, TRIM14, ADAM10, ELOA, GAN, RPS6KB1, SMG7, PUM3, HDAC2, TXLNA,
PANK2, AGO3, RIF1, SLC30A7, ASB6, EIF4E, MORC2, SMIM13, ZNF8, ZDHHC5, SRPK1, EDEM3, DCAF12, SLTM, UGGT1, ZNHIT6, EMC1, CDC42SE1, LSG1, WDR36, ZNF708, YTHDF3, SART3, SOCS4, DDX31,
ZNF320, CLDN12, PDCD6IP, ZNF430, WAPL, STK4, XIAP, FAM120A, TMF1, TAF13, NOP2, RLIM, POGK, CCNC, PROSER1, TTF2, ABCE1, NAA50, PSMD5, ZNF800, PGGT1B, TM9SF4, RC3H1, ZNF28, GOSR1,
CCDC142, MTA2, UBE2Z, TDG, ZNF326, IPPK, PRR14L, INTS6, DRC2, ZNF557, PDCD2, ZNF121, NSUN4, TUT7, MRPS30, NOP58, ZNF37A, PIKFYVE, NOL11, ZNF791, ZNF655, DCTN5, HARS1, NAPG, SELENOI,
NECAP1, ZNF264, DKC1, NABP1, URB2, AAMDC, SAR1B, PEX26, PSMD11, RIOK1, BRIX1, EMG1, MTMR9, ZNF146, PYROXD1, TET3, NKRF, FASTKD2, RER1, UBE2G2, ITCH, ZNF234, FAM91A1, CEBPG, FAM234B,
NOC3L, ZNF473, SETX, CNOT9, ABL2, NOP9, TASOR2, VHL, MIER3, DCAF13, ABHD17B, NIP7, YTHDF1, GCN1, AP4E1, NUP50, SCO1, PRRC2C, KIN, PPP2R2A, ZNF217, SUGT1, SACM1L, PSMC6, PPP4R2,
E2F6, GSPT1, EIF1AD, SLC25A51, RBM4, ANKLE2, UBE2K, HNRNPU, ZNF410, LIN7C, TYW5, ZNF274, EYA3, SBNO1, SKIL, G2E3, TASOR, CYRIB, RNF168, ZNF35, NCBP2, AQR, NOL8, RCOR1, AP1G1,
RBM22, ANKRD17, SGPL1, ZSCAN29, EDC3, MAP3K7, ZNF202, FLVCR1, NSUN2, USP45, TRNT1, BAG5, UTP20, GPATCH2L, SCAF11, LIG4, AAK1, PSME4, CBFB, PHF6, ZBTB35, GTPBP10, MRPL42, MTREX, LRRC57,
VMA21, SLC35B4, PUS1, ERI1, SCYL2, HPS5, NUS1, FERRY3, GTPBP2, ENTPD7, LIG3, FBXO22, TOP1, SLC30A6, AREL1, SAR1A, OTULIN, USP7, PTPN2, ZNF12, SEH1L, KLHL2, TEX10, AP1S3, CC2D1B,
LEMD3, SOCS7, IFNAR1, ATP6V0A2, ZNF417, DIS3, TBK1, IRAK4, CLOCK, SPTY2D1, LRR1, PRKX, ZNF207, ARAP2, DNAJC16, BTBD7, ZNF195, MSL3, XPO5, PIGN, KCTD20, TMEM33, MAPK6, MYNN, SET,
ZNF286A, SUPT7L, UBP1, ACER3, ODR4, CSNK1G1, IREB2, NUDCD1, MGA, MPHOSPH10, IWS1, RPE, YWHAE, COG3, ZDHHC20, RIT1, ERAP1, GMEB1, KPNA6, SUV39H2, ATR, SON, ZNF614, HELB, ASCC3,
UTP3, MAP3K9, TMEM170A, HSPH1, PPP2R1B, PPAT, SMARCAD1, QTRT2, ZC3H18, CAPZA1, SRSF10, ZNF101, SLC39A9, SFT2D2, GTPBP4, PRPF38A, IPO7, METTL2B, PANK3, CAND1, PEX13, RBAK, UBA6, RRP12, TMX2,
MACROH2A1, AGO2, ZNF317, MAB21L3, LSM8, CTNNB1, OTUD6B, ELK4, EXOC8, TRIM27, SMC5, NUP155, POGLUT1, PAPOLA, ZNF431, SYNCRIP, MIS12, PDCD6, NFYA, ZNF551, EAF1, UTP6, DNAJC7, VPS36, CARNMT1,
TUBGCP4, MTF1, ZNF426, ENTPD4, MED23, CEPT1, MAK16, BMS1, CMTR2, NAA15, HNRNPA3, MOB1A, MTPAP, GOLGA3, ZNF808, SMNDC1, PNPT1, G3BP1, PAFAH1B2, DHX15, NUFIP2, DDX52, THUMPD3, ELMO2, HEATR1,
PPP4R3A, CTNND1, ZNF544, TMOD3, HS3ST3B1, ZBED4, POLR3D, ZNF440, MDM4, UBXN4, DCAF10, NOM1, NOL10, ALG2, METTL2A, DNTTIP2, GART, ADNP2, WDR43, RCC2, PRELID3B, RAB22A, C5orf22, GOSR2, FAF2,
FAM135A, DHX33, LARP4, MARK3, QSOX2, PURB, BORA, MTPN, RFWD3, FAR1, NCBP1, DIP2B, SIKE1, FNTA

Transcription factor: ZNF562 (zinc finger protein 562)
